# metallocarboxypeptidase activity

Organism: Candidozyma auris
Source: Gene Ontology annotations
Aspect: molecular function
Evidence codes: IEA electronic annotation

Catalysis of the hydrolysis of a single C-terminal amino acid residue from a polypeptide chain by a mechanism in which water acts as a nucleophile, one or two metal ions hold the water molecule in place, and charged amino acid side chains are ligands for the metal ions.

Genes annotated directly: enables, IEA (4):
B9J08_004526, B9J08_001402, B9J08_000216, CJI97_004926

Identifier: GO:0004181
Parent terms: is a carboxypeptidase activity; is a metalloexopeptidase activity
